Organism: Drosophila melanogaster
Source: Alliance of Genome Resources disease annotations
Evidence codes: IEA electronic annotation

Associated genes (1):
- Kdm5 (Lysine demethylase 5): implicated, CEA (M{Kdm5-HA.Y874C}unspecified) PMID:33596422; CEA (M{Kdm5-HA.Y874C}unspecified) PMID:38597673; CEA (M{Kdm5-HA.L854F}unspecified) PMID:33596422; 9 more | implicated via orthology, IEA based on KDM5C (Hsa), Kdm5c (Mmu)

Disease: syndromic X-linked intellectual disability Claes-Jensen type
A syndromic X-linked intellectual disability characterized by severe intellectual deficit associated with variable clinical manifestations including spasticity, cryptorchidism, maxillary hypoplasia, alopecia areata, epilepsy, short stature, impaired speech and behavioral problems that has material basis in mutation in the KDM5C gene on chromosome Xp11.
Identifier: DOID:0060809
Synonyms: KDM5C-related condition; KDM5C-related disorder; MRXS16; MRXSCJ; MRXSJ; syndromic X-linked intellectual developmental disorder 16
Parent terms: is a syndromic X-linked intellectual disability; is a X-linked recessive disease
